cytotoxic T cell differentiation (GO:0045065)
Homo sapiens, miEAA, GO Annotations indirect mature

microRNAs (2):
- hsa-miR-196b-5p
- hsa-miR-335-5p
